# morphogenesis of embryonic epithelium (GO:0016331)

Organism: Drosophila melanogaster
Source: FlyEnrichr library GO Biological Process GeneRIF Predicted zscore
Set type: genes predicted for the term from their co-expression with genes already linked to it

Genes (101):
18w, ab, AGO1, B-H1, beta-Spec, Blimp-1, bowl, br, Cad96Ca, Cad99C, ci, Cirl, crb, dac, Dad, dally, dlg1, Dlish, Dll, drl, ds, ec, EcR, ed, Egfr,
elav, elB, emc, en, Eph, esn, eyg, Fas3, fj, fng, ft, fw, fz2, Gli, grh, grn, gukh, hbs, heph, hh, hth, ihog, Inx2, Inx3, jing,
kkv, knk, Lrt, mirr, N, nkd, noc, Nrg, Nrx-IV, numb, ogre, Pcf11, pk, PKD, PlexB, Psi, Rbfox1, rg, rn, rols, salm, salr, sano, sas, scrib,
sd, Sema2b, Ser, shf, shg, sinu, so, sog, stan, Sxl, tara, TBPH, Ten-a, ths, tkv, tnc, Toll-7, Tollo, trn, uif, vari, wg, wit, wnd, Wnt5,
zfh2
